# carbohydrate derivative binding

Organism: Aspergillus nidulans FGSC A4
Source: Gene Ontology annotations
Aspect: molecular function
Further genes annotated only to more specific terms: 684
Evidence codes: IEA electronic annotation

Binding to a carbohydrate derivative.

Genes annotated directly: enables, IEA (4):
ANIA_11038, gfa1, ANIA_01744, ANIA_06037

Identifier: GO:0097367
Parent terms: is a binding
Child terms with annotated genes: nucleoside binding (3); chitin binding (33); ribonucleotide binding (648); fructose-6-phosphate binding (2)
